# SNAI1 (snail family transcriptional repressor 1)

Organism: Homo sapiens
Source: ChEA3 tissue library, cervix
Content: genes co-expressed with the factor in samples of this tissue

Co-expressed genes (300):
MEPCE, PABPN1L, FAM222A, CILP2, GATA2, PHLDA2, C8G, THOC6, HPS6, C1orf122, THAP7, RHBDL1, FAM174C, ARMC7, ZNF668, TIMM13, CDT1, TIMM29, CBX4, ZNF296, SIRT6, FZD9, RP11-45M22.4, TPRN, RP11-977G19.10,
RRP1, UBALD1, NDUFA11, KCNK7, BGLAP, ALKBH2, GPANK1, ZNF319, NAA38, GADD45B, JUNB, PPAN, CTU2, APRT, SPACDR, P2RY11, GRIN3B, PDE6G, COX6CP7, FIZ1, CATSPERQ, AKT1S1, MAP2K7, GFUS, RFX1,
ABCD1, HCFC1R1, POLR2J, LSMEM2, HYAL3, UQCC4, RPS19BP1, OVOL3, ASB6, CIMIP2A, PUSL1, TSSC4, MRPL4, SLC10A3, TIMM44, POLR2L, DDA1, CTB-180A7.8, C1QTNF8, MYLK2, CACTIN, MAFA, TMEM89, ICAM3, BBC3,
MICOS13, DOHH, TRAPPC14, FASTKD4, EXOSC4, IRF2BP1, BRPF1, CCDC12, MYBPC3, SLC25A22, GPS1, ZC3H18, RPUSD1, MAP1S, CIAO3, ANTKMT, ZNHIT2, PRSS57, GAS2L1, EIF3G, NPW, MFRP, BRICD5, EPOP, GADD45GIP1,
ISOC2, MLST8, TMEM150A, SLC25A47, GPR62, PRMT2IP, TOR2A, CLIC3, ETV2, ELOF1, ADAT3, APC2, UBE2J2, GALR2, CRTC2, RP11-20I23.3, TRMT61A, AC026954.6, TOMM40, CCDC137, CBX8, NDUFAF3, C1orf35, AKAP8, ATXN7L2,
MED26, PWWP2B, DCXR, CTD-3222D19.2, SSBP4, MYADML2, MRPS34, ST6GALNAC4, TOR4A, GS1-393G12.13, RCE1, ZNF408, C3P1, MRPS12, CCDC166, ZFPM1, SPSB2, PNPLA2, NKIRAS2, TLE3, TMEM151B, PUS1, METRN, ADM5, TMEM11,
YIF1B, NELFA, ATG4D, MEIOSIN, TFAP4, SPEF1, TARBP2, RP4-583P15.14, MAP3K11, ING1, STRA13, IGFALS, LGR6, SF3A2, LMTK3, DUSP8, GPR137, TEAD4, RP11-793H13.10, AMH, STPG3, NACC1, DCAF15, KRTCAP2, DDX39A,
ZNF646, METTL26, H2AX, PRR25, RPL32, MYL5, PTCRA, XAB2, AC010646.3, RRP9, RP5-1119A7.11, UPK2, DNLZ, AP5B1, RHOT2, BRD2, FLYWCH2, NDUFA13, ERF, DDX54, SLC25A19, MPV17L2, SYNGR4, IER2, IER5L,
F2, CKB, CPTP, MYCLP2, TLX3, PACSIN3, C8orf82, CHERP, CITED4, MRPL38, NFYC, TMEM161A, ALYREF, LENG9, RP11-216L13.21, CDC34, SLX9, NUBP2, TIMM17B, RIN1, CATSPERD, MIDN, RNF126, MRPL54, FREY1,
IL17C, SNAPC2, TUSC2, TMEM235, TPRA1, GNB1L, GPR152, SIRT7, CTDSP1, UBE2S, IER3, B9D2, SGTA, DDX49, CYBA, DEAF1, FBRSL1, CCNP, DNASE1L2, H2AC25, CAMSAP3, B3GALT6, CCDC154, FBXL15, TRIP6,
ZNF628, EFNA3, ATP5F1D, GRIN1, ART5, MNX1, PRCC, PYDC1, UQCC3, ABHD14A-ACY1, SDHAF1, FEM1A, CTAG2, SYNGR2, B4GALT2, COMTD1, NAIF1, AC083822.2, EGFL7, DUS1L, MBD6, NAPRT, SLC25A10, MSLNL, SAP25,
SLC39A3, AC005559.3, TNFRSF12A, TMEM184A, GMPPB, ZYX, ADRM1, C19orf67, ARHGDIA, YDJC, TFEB, PSMG3, GSG1L2, PUF60, KB-226F1.4, CPA1, RP11-727F15.14, SPHK2, ECI1, RPS2P52, ABTB2, RP11-540D14.8, NFKBIB, BEST2, ZNF687
